Gene set: retinal pigment epithelium cell
Species: Homo sapiens
Database: Harmonizome dataset TISSUES Text-mining Tissue Protein Expression Evidence Scores
Description: A cell of the pigment cell layer that nourishes the retinal cells; located just outside the retina and attached to the choroid. (BRENDA Tissue and Enzyme Source Ontology, BTO_0004910)
Set type: tissue
Association: protein-tissue associations from automated text-mining of biomedical literature
Measurement: association by text-mining

Genes (432):
RPE65, RLBP1, ABCA4, VEGFA, TGFB2, FGF2, RHO, FN1, BEST1, MERTK, CFH, TGFB1, TJP1, IL1B, CASP3, OCLN, CFAP418, ANXA5, TYR, HMOX1, CCN2, SERPINF1, MYO7A, TNF, RBP3,
AKR1B1, CCL2, AKT1, HIF1A, KRT18, CTSD, LRMDA, NRBF2, GLOD4, CFB, ICAM1, CXCL8, RAB27A, TIMP3, MYRIP, CLDN1, FASLG, LRRN4, CLDN7, IGF1, FGF1, MITF, OPTC, SH3BP4, SAG,
DDIT3, KEAP1, SOD2, VCL, TYRP1, PLA2G12B, PAX6, SMAD2, VSX2, MMP2, BAX, GAS6, GLB1, HSPA4, AIFM1, IL6, CAT, ACER2, CDH2, SLC16A8, PDGFB, SEMA4A, MLPH, IMPG2, HSP90AA1,
UPK3B, SQSTM1, FLT1, ACAD9, OPN1LW, SLC5A8, DNAH8, SEBOX, CFI, SCARB1, JUN, SPATA4, CFHR1, THBS1, VEGFC, RDH5, TFPI2, ATF4, MMP9, PIK3R4, TXN, ERP29, MTOR, FGFR1, UBE2E2,
HERC1, CRYAB, TLR3, NUDT6, BCL2L1, PTGS2, MT2A, CRYBA1, TP53, PPP3R2, GFAP, CD68, NRL, OPTN, SLC7A11, CFHR3, EFS, CRX, ADM, MREG, ATG14, CLRN1, TFRC, NRP1, MT1A,
NDUFA12, MAPK8, TIMP1, PCNA, STAT1, CASP4, MYO3A, RDH8, CASP9, ERF, RDH12, CHKB, DNTT, FTMT, ELANE, IGFBP6, UBE2E3, RGR, GJA1, CLDN19, FBLN5, HSPA6, SLC16A3, CLU, CNTF,
PLA2G12A, HERC2, PFKFB4, RAI14, TERT, CTSS, LRAT, PRKCG, INPP5B, PI3, NDUFC2, PSIP1, BTC, CDC14A, VEGFD, ATG7, CPT1C, CLDN3, SEC13, OPA3, TSPO, HEPH, SCARB2, RSAD2, CTSB,
APOBEC3A, BPI, PARP1, KRT8, MT4, FGF5, SMAD7, SIRT1, MYCBP, CD58, ABCB5, BBC3, ROBO1, VSIG4, TF, NGF, VAX1, CD36, CASP8, MYOC, TEAD1, CX3CR1, RPL11, RPGRIP1, GPX1,
FTH1, PARD3, BDNF, HPX, SRPK1, GYPC, TFPT, PLG, SLC3A1, TFE3, ETNK1, IGFBP3, IL13RA1, GNAZ, COL1A2, OAF, VEGFB, MME, ELN, SRC, MYO5A, PGF, IL1A, SERPINA10, SLC5A3,
EMP2, MET, DES, GPX5, GPX4, HBEGF, ANXA11, ALB, GPC4, TGFB3, RNGTT, FOS, SERPINB1, APOBEC3B, POU2F3, PLAU, FTL, MYL9, CRYZ, MFRP, BDKRB1, IGKV3-20, HLA-B, LAMB2, C5AR1,
SIVA1, NEUROD1, NTN4, UNC5A, DNA2, TNC, CARD17P, STRA6, GABPB1, ARR3, COL1A1, PRPF31, TAP1, RPS3, XBP1, SLC12A2, LRP6, CSF2, ATIC, BDKRB2, INS, SMPD2, C1R, HMOX2, MRC1,
ORAI1, SLC5A6, SLC19A1, RIPK1, RIPK3, FGFR2, TMEFF2, G3BP1, HYAL3, SCD, SMAD3, SLC19A2, ZMYND10, PLAT, LTB4R, HGF, IGFBP2, CASP5, TNFSF18, SLC1A6, ELF5, EHF, SMARCA2, ABCC4, TXN2,
ELF3, ITGA1, MSRA, TNFSF4, SEMG1, ALOX15B, FBXL15, JAM3, HAT1, SLC1A1, GCLC, CRB1, SLC1A5, PLA2G6, CIITA, USH2A, CDON, IRF1, TNFRSF6B, TNFRSF18, FGFR3, TFPI, STIM1, ACP2, GCLM,
ARSI, MXD1, PDE5A, RARA, RARS1, ABCC3, EPHA6, LGALS3, NLRP3, TNFRSF10D, MIRLET7E, SLC15A3, MIRLET7D, SLC39A2, NHERF1, NFIC, ERVW-1, NFIX, SLC30A5, TRPC1, SLC15A4, SUMF1, MIR26B, ABCG2, RARB,
BAMBI, BSG, ATG5, STAT4, MIR15B, SLC1A7, ATF6, STIM2, NFIB, CARM1, NFIA, MIRLET7B, LEFTY2, FABP5, CLDN4, MLXIPL, UBC, CYP11B1, RPS27A, GATA1, CYP21A2, HADH, HDGF, PMP22, UBB,
LYN, TNNT1, TMEM11, FGF9, C1QTNF5, CTNNB1, ITGA5, TMSB10, IGFBP5, RET, PDCD1LG2, PXN, CRHR2, NPPA, IGFBP7, COL4A1, ELAVL1, WRN, GSK3B, ACTA1, NR1I2, MTTP, PPP6C, CKMT2, SRRM1,
CD46, DCX, PPP5C, PPP3CC, TIMP2, PPP2CB, CXCL6, CCND1, CXCL1, PPEF1, PPP1CB, RB1, OTX2, KNG1, ADCYAP1, PPP3CB, PNPLA2, ADH5, PPP1CC, FAAH, CDH1, CD48, PPP3CA, SLC2A1, NEUROG1,
ESAM, CYP11B2, BSN, PPP4C, UCN, KCNMA1, PPP1CA
